Organism: Homo sapiens
Source: Enrichr library Virus-Host PPI P-HIPSTer 2020
Set type: human proteins that interact, or are predicted to interact, with a virus or viral protein
Resource: http://phipster.org/

Genes (57):
- APP (amyloid beta precursor protein)
- ATM (ATM serine/threonine kinase)
- B2M (beta-2-microglobulin)
- BAG3 (BAG cochaperone 3)
- BRCA1 (BRCA1 DNA repair associated)
- CDK2 (cyclin dependent kinase 2)
- CHRNA10 (cholinergic receptor nicotinic alpha 10 subunit)
- CSNK2A1 (casein kinase 2 alpha 1)
- CTLA4 (cytotoxic T-lymphocyte associated protein 4)
- CTNNB1 (catenin beta 1)
- CUL1 (cullin 1)
- CUL3 (cullin 3)
- DDX3X (DEAD-box helicase 3 X-linked)
- DHX9 (DExH-box helicase 9)
- EGFR (epidermal growth factor receptor)
- ELAVL1 (ELAV like RNA binding protein 1)
- EP300 (EP300 lysine acetyltransferase)
- ESR1 (estrogen receptor 1)
- EZR (ezrin)
- FN1 (fibronectin 1)
- GRB2 (growth factor receptor bound protein 2)
- GSK3B (glycogen synthase kinase 3 beta)
- H4C1 (H4 clustered histone 1)
- HSPA5 (heat shock protein family A (Hsp70) member 5)
- HSPA8 (heat shock protein family A (Hsp70) member 8)
- IGSF9 (immunoglobulin superfamily member 9)
- ITGA4 (integrin subunit alpha 4)
- MSN (moesin)
- NPM1 (nucleophosmin 1)
- PHKG2 (phosphorylase kinase catalytic subunit gamma 2)
- RAD23B (RAD23 nucleotide excision repair protein B)
- RB1 (RB transcriptional corepressor 1)
- RBL1 (RB transcriptional corepressor like 1)
- RBL2 (RB transcriptional corepressor like 2)
- SFN (stratifin)
- SIRT1 (sirtuin 1)
- SPTBN1 (spectrin beta, non-erythrocytic 1)
- SRC (SRC proto-oncogene, non-receptor tyrosine kinase)
- SRPK2 (SRSF protein kinase 2)
- STAT1 (signal transducer and activator of transcription 1)
- STAT3 (signal transducer and activator of transcription 3)
- SUMO2 (small ubiquitin like modifier 2)
- TARS1 (threonyl-tRNA synthetase 1)
- TERF1 (telomeric repeat binding factor 1)
- TERF2 (telomeric repeat binding factor 2)
- TP53 (tumor protein p53)
- TRGV3 (T cell receptor gamma variable 3)
- UBC (ubiquitin C)
- UBD (ubiquitin like modifier D)
- VCAM1 (vascular cell adhesion molecule 1)
- VCP (valosin containing protein)
- YWHAB (tyrosine 3-monooxygenase/tryptophan 5-monooxygenase activation protein beta)
- YWHAE (tyrosine 3-monooxygenase/tryptophan 5-monooxygenase activation protein epsilon)
- YWHAG (tyrosine 3-monooxygenase/tryptophan 5-monooxygenase activation protein gamma)
- YWHAH (tyrosine 3-monooxygenase/tryptophan 5-monooxygenase activation protein eta)
- YWHAQ (tyrosine 3-monooxygenase/tryptophan 5-monooxygenase activation protein theta)
- YWHAZ (tyrosine 3-monooxygenase/tryptophan 5-monooxygenase activation protein zeta)

Gene list: Hepatitis C virus subtype 3a full_polyprotein 1..3024
